TBX2 (T-box transcription factor 2)
Homo sapiens, DoRothEA, low-confidence levels D and E

Confidence scale: A (highest, curated) to E (lowest, predicted from motifs or co-expression)

Confidence E, negative mode of regulation (2):
CDKN1A, CDKN2A

Confidence E, positive mode of regulation (991):
PGRMC2, ZNF2, IGFBP7, COL4A5, TECPR1, TMEM74B, CLEC14A, ZHX3, ACOT11, AGTPBP1, CACNA1C, PRR29, TRIM51, SLC39A13, LRRC75A, ZNRF4, CHN1, FCGRT, MGLL, CYTH3, GAS2L1, STUM, CNRIP1, PCDHB10, PATJ,
ADGRL3, JAG1, BACH1, GRID1, ARHGEF40, BTNL9, SYTL2, RAPGEF6, CEP131, MUC3A, TBC1D1, MESP2, EHD2, ATP10A, GRIK5, RIPOR3, APBA3, ZNF793, COLEC11, ANKRD28, NRIP2, SMARCD3, RBM15B, NOTCH3, ATM,
RNF152, NTRK2, ERFE, CRIP2, C1QTNF1, WIPF3, TNFRSF13C, SUPT5H, PSMB7, ADISSP, CDC42EP5, OXER1, NANOS3, PNMA8B, RASGRP2, PPP6R2, LAMA3, CHEK2, MMS22L, RHOJ, CCDC3, COPZ2, SERPINB1, TMC4, RGS7BP,
USP40, DIPK1B, ODAD3, MICAL1, ADCY6, TBX18, TNS1, ADGRL1, ELN, OLFML2A, JMJD4, SLC26A5, SEMA5B, GRK7, RASSF8, HNRNPC, PLN, CBFA2T3, DUSP6, WFDC1, GHR, SYAP1, C16orf54, ATRAID, IFFO1,
TMED10, VAMP5, C1QTNF2, RTKN, COL4A2, MMP23B, TRPV2, MAP3K11, MARVELD1, DIPK2B, BMP6, TDO2, RALBP1, ISLR, TRIP10, NR2F2, MYO15B, ZC3H13, LIX1L, NOL7, CRLF1, AKNA, TAFAZZIN, CAMKK2, TMEM119,
GUCY1B1, DDAH2, LRRC71, EXOC3L1, S100A13, HEY2, PABPN1, SCARF2, CLEC9A, NOTCH4, TMC6, SLC12A4, EFNB1, SYPL2, C14orf180, NPPA, KCNT1, ADGRD1, SPACA3, AJM1, FOXC2, CC2D1A, LMX1A, GAS6, EBF1,
URGCP-MRPS24, CSRP2, GJA4, TFF3, FAM162B, GGT5, STRBP, ANK3, LGI4, EMILIN1, ISLR2, ECSCR, RAB34, OR10A2, HADHA, LAMC3, SCGB3A2, CAVIN1, COL6A2, DSTYK, TCF21, GRIP2, DMWD, CD300E, HAPLN2,
COL18A1, TMEM204, ASTN2, CD81, PKN3, ADRA1D, KCNA5, TLE2, TBXA2R, NMI, RGS3, ARHGAP17, ECRG4, OR51E2, ST6GALNAC6, RPS18, CCM2L, PINLYP, TNFRSF14, ZNF692, KRTAP1-4, ADAMTSL2, FYB2, KLC1, RBM24,
ARL15, NTF3, MICAL2, IRAK3, NTN4, TCF7L2, CNTRL, NHP2, NPSR1, ITGB4, ADAMTS6, LAG3, HTR1B, KIR2DS5, ADAMTS17, AHCTF1, MTARC2, SEPTIN8, C12orf42, ICAM2, METTL15, GIGYF2, REST, HIVEP1, CX3CL1,
TMEM273, CSPG4, CRNN, RASL12, WTIP, STK17B, CCL21, EDNRA, ISYNA1, TMC7, GEM, RGL3, HTRA3, CST11, EVA1B, MAPK11, KEL, PALM, MAPK12, PPP4R1, BHLHE22, RHBDF1, HSPB6, ROBO4, GNAI2,
CDHR2, RIPK3, HOXB2, FAM86C1P, FGD2, IL21R, FBLN7, ADAM15, ITPRIPL1, ATP2B4, EXOC3L2, WDR86, FOXC1, CCDC18, MMP28, DUSP19, HHIP, CYB5R4, PRR5-ARHGAP8, CACNB3, PDE1B, P2RX1, DPYSL3, CLDN5, DCBLD1,
GPER1, LZTS2, ADGRF5, INPP5E, SLIT2, HOXA3, COMMD1, TM6SF2, BAHCC1, SRL, GJA5, GNLY, NPR1, FHOD1, STING1, MRC2, RFLNA, CEP89, DGKZ, NUMB, OR1B1, CASP10, EDAR, RGPD5, BKGD,
ARHGAP27, RERGL, ZBTB46, SELENBP1, INF2, ITIH3, SOX6, NRARP, PCDH1, ATG4D, ZNF185, EDDM3B, MAP2K5, KCTD1, KLF2, NRGN, NFATC4, PPP1R14A, ASB18, CRHR2, VSIG2, ATP2A3, EIF3F, MCF2L, MYO1B,
SPINK14, STAT6, PALD1, OC90, ADCY4, HSPA12B, ASXL3, ARHGDIB, COL1A1, COPA, HLX, SLC6A2, ACSL1, ACTA2, SSUH2, OR1A1, TAF6, LGR6, COL3A1, MAGI3, GALNT10, NTRK3, TAMALIN, ACVRL1, S100A1,
RASD2, KIRREL1, ITIH5, PRMT3, USP54, MYL9, AOC3, RUSC2, SCN4B, PLCG1, TMEM100, UBE3D, ADSS1, ADGRB3, NKD2, MAP3K2, DENND3, VIM, VENTX, EGFL7, ARHGEF2, TGFB1I1, CIT, FRMD8, APOE,
ADTRP, PPP1R12C, MAP3K12, NLGN1, DOCK6, ANO1, GLI1, TMEM200B, SARM1, SLAMF7, COL1A2, ENG, TNFRSF18, TMEM213, PRX, HEYL, LBH, SMIM12, SPEG, EFS, PLCE1, MGAT5B, MEOX2, SHROOM1, TCF7L1,
ITM2C, ZAP70, ZNF878, PPM1J, RRAS, EEPD1, ABCA9, TARS1, ARVCF, HAS3, EMP2, ERCC1, SERP2, SAA1, HSPB2, SHANK3, GDI1, LRRC32, THSD7A, CYP1A2, DDAH1, BCAP29, SLC26A10P, RAMP3, TCF15,
RNASE6, LYL1, LTBP4, OR51E1, NPDC1, PTK7, KANK2, CCDC149, TTC21A, CYSTM1, TNPO3, DCAF10, CCDC184, EPHA10, IRAG1, ADRA2C, RREB1, TSPAN9, ECM1, ARHGAP6, CCDC97, FOXL1, ADGRA3, VASH1, TFAP4,
ASB9, CUL1, DTX3, FOXS1, CLEC3B, MAPK3, PLXDC1, MYO3A, TBC1D3H, ZNF629, CASQ2, PRKCSH, CSDC2, LAMB2, WNT6, GRB10, USP4, GRIN1, RETSAT, NETO1, PLXND1, GP6, ALPI, DEDD, SLC22A1,
DACH1, CELF4, AIF1L, GIMAP1, BMP4, KLHL30, ITGA1, LTBP3, DNAI3, CDK18, FMN2, FAM135A, ZNF202, IPO9, TIE1, PLCG2, MYH11, B9D1, GSDMD, MSRA, KIR2DL1, SV2A, C1QTNF6, NOVA2, SOX18,
APOL3, LRRC10B, FKBP15, SPINDOC, SOX13, HAT1, ELK3, TSC1, NPNT, APLNR, SEMA3G, SLC6A1, TRIM46, FST, BORCS8-MEF2B, HTR3D, PSORS1C2, MRGPRF, HR, HSBP1L1, SPECC1, ATXN2, MFAP4, FRMD1, ESAM,
TMEM259, EHBP1L1, PLA1A, RASAL1, FRMD6, PDE4C, P3H1, THAP1, COL16A1, MECP2, CORO6, COQ10A, POMT1, FBXO17, CNTFR, PDZD4, PLXNB1, TMEM72, URGCP, SIGIRR, SLC6A9, ADD3, SYDE1, EFCC1, HEPACAM,
EPHB1, BSN, LMO7, VIPR1, RUNX1T1, BTBD3, GNG10, CMTM3, PPP6R1, JAG2, HEATR4, CYYR1, GRK5, OCRL, COL9A3, TAL1, ALG9, PRAG1, PROSER2, ARHGEF1, LGALS9B, DENND2B, SLITRK2, FXYD1, PTPRB,
SOX17, EXD3, BRSK2, MUSTN1, RAMP2, LRRC4B, HES4, FGD3, PRKCZ, VAV2, RASAL3, TRAPPC12, IPO11, MEIS1, GPR17, TRIM3, ARHGEF17, AZU1, TNFRSF19, GPX8, KCNQ4, HID1, PIP5K1B, RBPMS, DRD1,
CLK2, FXYD5, DDX27, SMTNL2, OR52B6, STK3, SREBF1, STARD8, HDAC7, RBM28, KCNIP3, ARHGEF10L, CAVIN3, GPRC5A, LIN54, CCN4, EFEMP2, ADCYAP1R1, TMEM255B, NAP1L5, NAALADL1, KIR2DS4, CSN1S1, PRAMEF18, TMEM240,
SYT9, FOXL2, GATA2, USP49, COXFA4L2, GZMK, RGS11, MARVELD2, EIF2AK4, KRTAP3-3, DBNDD2, IL7R, KIAA1755, SCARF1, TSPAN4, PRLR, RIPOR1, GIMAP4, APBB2, NAAA, NEURL1B, SLC45A1, PPFIA4, ATP1A2, NADSYN1,
AVPR2, PSMC2, LMOD1, MMRN2, SOD3, THOC2, GIPC3, TNS2, EBF4, FABP1, ANKRD7, SLF2, LAMA5, KLHL12, SLC26A8, HLA-F, NFASC, HIGD1B, PRDM16, KRTAP10-3, COX4I2, TMSB4X, PRELP, REM1, NKX2-3,
TP53I13, RAB27A, FOXB1, CASKIN2, AFAP1L2, SMYD3, CCSER2, NBL1, ATP6V1C1, AOX1, ABCB1, TMCO6, CDC42EP1, GLRA3, ITGA8, VEZT, BMX, BIVM, ENHO, NPS, FLT4, ZNF324B, ENPP2, PZP, GPRC5C,
STAT1, LRIG1, ACAA2, TMEM44, RASAL2, PLEKHH3, TMEM164, SORBS2, MCAM, NDUFAF2, THNSL2, CHMP7, MAPK10, HSPB7, LMO2, ADAM33, IL17RE, PTGIR, PABPN1L, PLEKHA5, NAGA, CACNA1H, TBKBP1, HECTD4, CABIN1,
SLC19A1, CCR10, ANGPT4, MYL2, WDR35, VRK3, DXO, ADAMTS5, GNG11, P2RY2, FRMD3, TMCC2, RBPMS2, LDOC1, SLC6A16, SUSD2, GABBR1, CPNE1, SMAD6, SLC44A2, ERG, LIMS2, CD300LG, GALNT16, GPR20,
ARHGAP4, TOPORS, NOTCH2, RAPGEF3, DMAC2L, LCAT, PRRT1, PGGHG, CEP162, TNFSF12, ZNF707, CD1D, PTH1R, MOB2, PLEKHG3, ACTR2, FRZB, OTULIN, PTPN20, TAOK2, MTERF2, PRPH, ITGA7, RARRES2, CLDN18,
SCN3A, PSG6, SPATA31H1, CACNA1A, SLC25A24, LMNA, SLC25A27, MYOM1, FBXO8, PTGDR, NHERF2, RCAN2, RFPL4A, CCDC125, PCBP4, PLVAP, MXRA8, TRAM2, USP34, SYNPO, CIITA, HYAL2, MRPS28, SEC14L1, FKBP10,
RGS5, ALS2CL, FGD5, ARHGAP44, LIPT2, SIPA1, IL19, NES, NDUFA6, ABCB9, FLI1, RPL10, TBC1D25, PLCB4, ARAP3, SORBS3, HSPA8, GUCY1A2, ADAMTS7, HIP1, FMNL3, CARD10, KANK3, GPR22, SYNE2,
BCORL1, PGF, RCAN3, CRIP1, SPON2, ZCCHC7, SLC38A11, CDH24, PPP1R8, HRC, PKDCC, FADS3, KSR1, NEK11, CHRD, CPNE2, ADAMTS10, KCNAB1, GPSM1, USHBP1, PEAR1, THOC5, NRK, NLRC3, JAM2,
BGN, WNT2B, OR13A1, AQP5, TNFRSF8, LPA, STK11, PLSCR2, DLGAP4, PODNL1, ECM2, ARHGEF15, MUS81, ABHD12B, TEK, DHH, REX1BD, ZNF282, GPR173, PTTG1IP, KCNIP4, SLC11A1, ARMC1, GRAMD1B, CYBA,
PKP4, RCN3, NKRF, SASH3, TINAGL1, TSPAN7, SNX33, TMC8, ARHGEF25, PLEKHG2, PPT2, FOXF2, FHIP1A, LINGO1, LAMA4, PCGF2, ARHGAP15, ZNF205, CABP1, MMP2, CYGB, KATNBL1, CDH5, EXOC6, TBX3,
SNORC, TAAR8, BCL10, MESP1, FHL5, CLMN, PCED1B, RPL32, ADGRA2, CYP4X1, PDGFRB, CDH18, TRPM4, EPAS1, FZR1, STX16, MED21, SH2D3C, CSMD3, PIP4K2A, SSTR1, GRIA1, BCAM, CDH6, TFDP3,
GCOM1, TSPOAP1, OXCT1, TRIM47, OSBPL7, ANXA2R, GJC1, CXCR5, PDE7B, ADK, LOXL3, THSD1, PLAC9, SUSD5, EPOR, SEPTIN4, DOCK9, DACT3, SHROOM4, SUCLG2, RASSF1, NRAP, ITGA11, CHST1, UNC5C,
SAMM50, DENND2A, C1QTNF3, FGF4, CALHM2, FBLN2, KIF17, SEPTIN9, FCSK, NXPE4, ESRRA, PDE3A, PARP6, SYCP2, CD248, FNIP1, ACE, IFI27, TXNDC9, ADCY5, GAB3, SAMD3, TRRAP, COL5A3, ENTPD2,
ARSB, TRIM39, SNCG, FYN, EPHA3, LYPD2, MYOD1, FAM131C, SYNRG, GNB5, MROH6, DMPK, CPLX1, B4GALNT1, MASP2, LDB3
